Compound: NIL
Species: Homo sapiens
Database: Probes & Drugs

Targets (4):
- BLM (BLM RecQ like helicase): biochemical pActivity 8.49
- NOS1 (nitric oxide synthase 1): biochemical pActivity 4.43
- NOS2 (nitric oxide synthase 2): inhibitor; biochemical pActivity 5.5
- NOS3 (nitric oxide synthase 3): biochemical pActivity 4.11
